receptor-mediated endocytosis involved in cholesterol transport (GO:0090118)
Mus musculus, miEAA, GO Annotations indirect mature

microRNAs (11):
- mmu-miR-122-5p
- mmu-miR-124-3p
- mmu-miR-183-5p
- mmu-miR-1941-5p
- mmu-miR-19a-3p
- mmu-miR-19b-3p
- mmu-miR-223-3p
- mmu-miR-301b-3p
- mmu-miR-3090-3p
- mmu-miR-30e-5p
- mmu-miR-345-3p
